Relations of Homo sapiens ZNF706 in curated interaction databases, through Pathway Commons

ZNF706 interacts with APP (BioGRID) [PMID 21832049]; ATP6V1A (BioGRID) [PMID 22939629]; CIT (BioGRID) [PMID 22939629]; DPYSL2 (BioGRID) [PMID 35831314]; MAPT (IntAct) [PMID 35063084]; NONO (BioGRID) [PMID 31815296]; RAC3 (IntAct) [PMID 20195357]; SP100 (IntAct/BioGRID) [PMID 28514442]; TNIP2 (BioGRID) [PMID 27609421]; TXNDC5 (BioGRID) [PMID 22939629]; ZRANB1 (BioGRID) [PMID 35944360].